# Neoplastic Cell Transformation

Organism: Homo sapiens
Source: DisGeNET, all sources
Class: Neoplastic Process

Score 0.3 or more (139):
TP53, ACTG1, ALDH1A1, ALK, APC, CCND1, BCL2, BRCA1, CAT, CD34, CDH1, CTBP2, CTNNB1, CTNND2, CYP2A13, AKR1C1, AKR1C2, E4F1, EBF1, EDN1, EGF, ENO2, EPAS1, ESR1, EZH2,
FN1, FOS, GCLC, GSK3B, NRG1, HIF1A, HMGN1, TLX1, HRAS, IGBP1, IGF1R, IL6, IL7R, CXCL8, IRS1, JUN, KCNH2, KRAS, KRT5, KRT14, KRT15, KRT19, LGALS3, LOXL2, MDM2,
MITF, MMP9, MMP14, MUC1, MYC, MYCN, MYD88, NFKB1, NOS2, NOTCH1, PIM1, POR, MAPK8, PTEN, PTK2, PXN, RAC1, RELA, CCL18, SLC2A1, SLC16A1, SNAI1, SOD1, SOD2, SP1,
STAT3, SUV39H1, ZEB1, TFRC, TGFB1, TNFAIP3, VIM, NSD2, WNT5A, CXCR4, PARG, TP63, AKR1C3, EIF3I, PROM1, TSC22D1, CDKL2, CLDN1, ZEB2, ARL6IP5, EHMT2, PHLPP1, SATB2, PHGDH, PDCD4,
GIT1, SLC40A1, ERRFI1, CHRNA9, PGBD5, LIN28A, NANOG, LIN28B, MIRLET7C, MIR106A, MIR143, MIR146A, MIR155, MIR15B, MIR185, MIR190A, MIR191, MIR200B, MIR205, MIR21, MIR221, MIR25, MIR29A, MIR30D, MIR320A,
MIR34B, MIR34C, MIR99B, NCF1, MIR638, MIR92B, MIR654, MIR877, MIR374B, MIR1275, MIR1915, MIR1246, MIR1469, OCLN

Score below 0.1, mostly text-mined (4):
BIN1 CCND2 SCD VDR

UMLS: C0007621
